# PMC10815168__F1

Organism: Homo sapiens
Source: Harmonizome dataset PFOCR Pathway Figure Associations 2024
Set type: pathway
Association: protein-pathway associations extracted from figures in published literature
Measurement: association by literature curation

Schematic diagram depicting the miRNA signaling pathways activated by aldosterone through the MR (Pathway Figure Optical Character Recognition, )

Genes (12):
SGK1, ITSN1, ITSN2, WNK1, SMAD7, CAMK2B, ELAVL1, CAV1, TUG1, TIMP3, HSD11B2, PTEN

Study: PMC10815168
Link: https://pfocr.wikipathways.org/figures/PMC10815168__F1.html
